Organism: Homo sapiens
Source: Human Phenotype Ontology gene annotations

Genes with this phenotype in their diseases (1):
- BRAF (B-Raf proto-oncogene, serine/threonine kinase): Noonan syndrome 7 (OMIM:613706, 3/5)

Phenotype: Lentigo maligna melanoma
A subtype of melanoma in situ that typically develops on sun-damaged skin. The lesion is typically a large, irregularly pigmented macule that has developed from an ordinary lentigo (a small pigmented spot on the skin with a clearly-defined edge). Change to a malignant lentigo typically takes place over 20 years or more, and many patients accept the change as a consequence of aging.
Identifier: HP:0012059
Parent terms: is a Cutaneous melanoma
